zinc ion import into organelle
Schizosaccharomyces pombe, Gene Ontology annotations

The directed import of zinc(2+) from the cytosol, across an organelle membrane, into the organelle.

Identifier: GO:0062111
Parent terms: is a zinc ion transmembrane transport
Child terms with annotated genes: zinc ion import into endoplasmic reticulum (1); zinc ion import into Golgi lumen (2)
Aspect: biological process
Evidence codes: IDA direct assay

Genes annotated directly (2):
- cis4 (Golgi zinc importer, CDF family, Cis4): involved in, IDA (part of intracellular zinc ion homeostasis) PMID:29529046; IDA (part of cellular response to zinc ion starvation) PMID:29529046
- zrg17 (Zn(2+) transporter Zrg17): involved in, IDA (part of intracellular zinc ion homeostasis) PMID:29529046; IDA (part of cellular response to zinc ion starvation) PMID:29529046

Further genes annotated to more specific terms (1):
zhf1
